# phosphatidylserine transfer activity (GO:0140343)

Organism: Mus musculus
Source: miEAA, GO Annotations indirect mature

microRNAs (21):
mmu-miR-139-5p, mmu-miR-1195, mmu-miR-665-3p, mmu-miR-10b-5p, mmu-miR-5135, mmu-miR-1194, mmu-miR-10a-5p, mmu-miR-1199-5p, mmu-miR-1912-3p, mmu-miR-298-5p, mmu-miR-15a-5p, mmu-miR-876-5p, mmu-miR-3089-5p, mmu-miR-149-5p, mmu-miR-26a-5p, mmu-miR-7b-5p, mmu-miR-709, mmu-miR-706, mmu-miR-339-5p, mmu-miR-425-5p, mmu-miR-324-3p
